Organism: Homo sapiens
Source: DisGeNET, all sources
Class: Pathologic Function

Score 0.1 to 0.3 (7):
CCND1, BRAF, KRAS, MAP2K1, MAP2K2, TYROBP, TREM2

Disease: Functional abnormality of the gastrointestinal tract
UMLS: C4022755
